GAD Gene-Disease Associations
Organism: Homo sapiens
Source: Harmonizome
Gene-disease associations curated from genetic association studies

## acenocoumarol response
disease cluster belonging to disease group pharmacogenomic (Genetic Association Database)
Genes: CYP2C9, NQO1

## critical illness; kidney failure, acute
disease cluster belonging to disease group unknown (Genetic Association Database)
Genes: ACE

## carcinoma, squamous cell; laryngeal neoplasms; lymphatic metastasis
disease cluster belonging to disease group cancer (Genetic Association Database)
Genes: MUS81

## multiple myeloma; recurrence
disease cluster belonging to disease group cancer (Genetic Association Database)
Genes: ABCB1, ABCC1

## diabetes mellitus, type 2; diabetic angiopathies; diabetic nephropathies; diabetic retinopathy; hyperglycemia; hypertension
disease cluster belonging to disease group metabolic (Genetic Association Database)
Genes: MTHFR

## disorder of muscle, unspec; lipidoses; lipoidosis; multiple acyl coenzyme a dehydrogenase deficiency; muscular diseases
disease cluster belonging to disease group metabolic (Genetic Association Database)
Genes: ABHD5, CPT2, ETFDH, PNPLA2, SLC22A5

## vitamin b 12 deficiency
A vitamin metabolic disorder that results from low blood levels of vitamin B12. (Human Disease Ontology, DOID_0050731)
Genes: MTHFR

## brain ischemia; cardiovascular diseases; coronary disease; peripheral vascular diseases; stroke; thrombosis
disease cluster belonging to disease group cardiovascular (Genetic Association Database)
Genes: ADAMTS13

## central pulse pressure
disease cluster belonging to disease group cardiovascular (Genetic Association Database)
Genes: KCNMB1

## heart anomalies, congenital; cleft lip with cleft palate; cleft lip without cleft palate
disease cluster belonging to disease group cardiovascular (Genetic Association Database)
Genes: SLC19A1

## carcinoma, squamous cell; mouth neoplasms; neoplasm recurrence, local
disease cluster belonging to disease group cancer (Genetic Association Database)
Genes: TP53

## hepatitis c; liver cirrhosis; recurrence; weight gain
disease cluster belonging to disease group infection (Genetic Association Database)
Genes: ACE

## exercise-mediated changes of insulin resistance
disease cluster belonging to disease group metabolic (Genetic Association Database)
Genes: PPARG

## communicable diseases; coronary disease; coronary heart disease; degenerative arthropathy ; diabetes mellitus; hyperparathyroidism; neoplasms; osteoarthritis; osteoporosis, postmenopausal; psoriasis
disease cluster belonging to disease group cancer (Genetic Association Database)
Genes: CSNK1D, FRA1H

## hdl-cholesterol level
disease cluster belonging to disease group metabolic (Genetic Association Database)
Genes: PON1

## colony-forming units assay
disease cluster belonging to disease group immune (Genetic Association Database)
Genes: MTARC1, SLC22A3

## myeloperoxidase activity
disease cluster belonging to disease group metabolic (Genetic Association Database)
Genes: MPO

## differential expansion rates of small abdominal aortic aneurysms
disease cluster belonging to disease group other (Genetic Association Database)
Genes: APOE

## drug-induced liver injury;
A spectrum of clinical liver diseases ranging from mild biochemical abnormalities to ACUTE LIVER FAILURE, caused by drugs, drug metabolites, and chemicals from the environment. (Experimental Factor Ontology, EFO_0004228)
Genes: CD44, GSTM1, GSTT1, IL10, IL4, TNF

## diabetes mellitus type ii; diabetic nephropathy; hypertensive disease
disease cluster belonging to disease group metabolic (Genetic Association Database)
Genes: AGT

## cerebral amyloid angiopathy.
An amyloidosis where amyloid protein progressively deposits in cerebral blood vessel walls with subsequent degenerative vascular changes that usually result in spontaneous cerebral hemorrhage, ischemic lesions and progressive dementia. (Human Disease Ontology, DOID_9246)
Genes: MME

## breast neoplasms; colorectal neoplasms; nasopharyngeal neoplasms
disease cluster belonging to disease group cancer (Genetic Association Database)
Genes: PIK3CA

## increased number of circulating vldl and idl particles
disease cluster belonging to disease group other (Genetic Association Database)
Genes: APOC3

## beta-thalassemia; thrombophilia
disease cluster belonging to disease group hematological (Genetic Association Database)
Genes: F2, F5, MTHFR

## extracellular magnesium concentration
disease cluster belonging to disease group metabolic (Genetic Association Database)
Genes: CASR, CLDN16, ESR1, GFM1, TRPM6, VDR

## congenital hypothyroidism
A hypothyroidism that is present at birth. (Human Disease Ontology, DOID_0050328)
Genes: TSHR, TTF1

## angiotensinogen concentrations
disease cluster belonging to disease group metabolic (Genetic Association Database)
Genes: AGT

## coronary disease; coronary heart disease; hypertriglyceridemia
disease cluster belonging to disease group cardiovascular (Genetic Association Database)
Genes: APOE, LPL

## diabetes mellitus, type 2; obesity; polycystic ovary syndrome
disease cluster belonging to disease group metabolic (Genetic Association Database)
Genes: FTO, IL10

## reduced lung cancer risk and a modulating effect on nucleotide excision repair capacity
disease cluster belonging to disease group cancer (Genetic Association Database)
Genes: XPA

